Structure: embryo (part 9 of 14)
Species: Mus musculus
Database: Alliance of Genome Resources curated wild-type expression
Identifier: EMAPA:16039
Parent terms: part of mouse; part of conceptus
Child terms with annotated genes: inner cell mass (905); epiblast (183); body cavity or lining (927); embryo endoderm (455); embryo ectoderm (9608); embryo mesoderm (699); primitive streak (356); organ system (15380); branchial arch (1549); tail bud (85); epithelium (5537); mesendoderm (34); connective tissue (2614); organ (14810); embryo mesenchyme (4473); body region (13315)
Aspect: anatomical structure
Further genes annotated only to more specific terms: 9537

Genes expressed here, continued:
- Dll4: (TS15, RT-PCR) PMID:15466159; (TS10, northern) PMID:10837024; 4 more
- Mrps18a: (TS13, RT-PCR) PMID:32987154; (TS11, RT-PCR) PMID:32987154
- Hspb8: (TS25, northern) PMID:11133685; (TS15, northern) PMID:11133685
- Phip: (TS11, RNA in situ) PMID:18973680; (TS13, RNA in situ) PMID:18973680; 1 more
- Pde1a: (TS23, northern) PMID:9032278; (TS25, northern) PMID:9032278
- Borcs6: (TS20, knock-in reporter) PMID:24194600; (TS09, knock-in reporter) PMID:35726782; 6 more
- Stim2: (TS20, knock-in reporter) PMID:24194600
- Pdia3: (TS23, RT-PCR); (TS17, RT-PCR) PMID:25405762; 2 more
- Slc2a12: (TS20, RT-PCR) PMID:15465484; (TS14, RT-PCR) PMID:15465484; 3 more
- Cyb5d1: (TS20, knock-in reporter) PMID:24194600
- H4c9: (TS23, RNA in situ) PMID:21267068
- Plppr1: (TS19, RNA in situ) PMID:26238476
- Plekhg3: (TS06, knock-in reporter) PMID:26142281
- Cnbp: (TS12, northern) PMID:12706888; (TS12, northern); 21 more
- Glis2: (TS24, RNA in situ) PMID:15226823
- Prim1: (TS23, RNA in situ) PMID:21267068; (TS11, RT-PCR); 2 more
- Aprt: (TS21, RT-PCR) PMID:15448183; (TS19, RNA in situ) PMID:26238476
- Bok: (TS17, RNA in situ) PMID:29775594
- H2-Q10: (TS15, RT-PCR) PMID:18416856; (TS22, RT-PCR) PMID:18416856; 2 more
- Zfp106 (zinc finger protein 106): (TS26, western) PMID:9507006; (TS22, knock-in reporter) PMID:26604141; 5 more
- Fbln1: (TS15, RT-PCR) PMID:18538758; (TS21, western) PMID:18538758
- Krtcap2: (TS24, RNA in situ) PMID:15226823
- Zfp689: (TS20, knock-in reporter) PMID:24194600
- Lama4: (TS26, RT-PCR) PMID:40096611; (TS16, RT-PCR) PMID:23472759; 1 more
- Cited1 (Cbp/p300-interacting transactivator with Glu/Asp-rich carboxy-terminal domain 1): (TS19, northern) PMID:9533950; (TS15, RNA in situ) PMID:9533950
- Ckap2l: (TS17, immunohistochemistry) PMID:24260314
- Glrb: (TS23, western) PMID:11168555; (TS18, RT-PCR) PMID:11168555; 4 more
- Usp22: (TS08, northern) PMID:16378762; (TS17, RNA in situ) PMID:16378762; 17 more
- Tex19.1: (TS15, RT-PCR) PMID:18096721; (TS15, RT-PCR) PMID:22447323; 7 more
- Efna4: (TS12, RNA in situ) PMID:8903354; (TS07, RT-PCR) PMID:17039519
- Sema4a: (TS24, northern) PMID:7748561; (TS17, northern) PMID:7748561; 4 more
- Raet1b: (TS18, northern) PMID:8882725; (TS22, northern) PMID:8882725; 1 more
- Mcoln1: (TS23, northern) PMID:11897010; (TS18, northern) PMID:11897010; 2 more
- Slc10a3: (TS13, RNA in situ) PMID:18973680; (TS11, RNA in situ) PMID:18973680
- Ifnar2: (TS20, northern) PMID:11154225; (TS15, RT-PCR) PMID:12466854; 1 more
- Itgb2: (TS23, RT-PCR); (TS13, RT-PCR) PMID:12466854
- Lrrc20: (TS17, RNA in situ) PMID:26238476
- Gria2: (TS23, RT-PCR)
- Fzd10: (TS23, RT-PCR) PMID:17064353; (TS13, RNA in situ) PMID:19056517; 6 more
- Xpnpep3: (TS20, knock-in reporter) PMID:24194600
- Ror2 (receptor tyrosine kinase-like orphan receptor 2): (TS19, western) PMID:39417621; (TS17, RNA in situ) PMID:14745966
- Midn: (TS19, RT-PCR) PMID:10974535; (TS13, RT-PCR) PMID:10974535; 7 more
- Trim71: (TS15, RT-PCR) PMID:26057209; (TS17, northern) PMID:16247770; 12 more
- Kcne1: (TS15, RT-PCR) PMID:12466854; (TS26, RT-PCR) PMID:12466854
- Adnp: (TS24, RT-PCR) PMID:12388989; (TS23, RT-PCR) PMID:12388989; 18 more
- Rasgrp2: (TS21, RT-PCR) PMID:18172297; (TS25, RT-PCR) PMID:18172297
- Nr4a3: (TS18, northern) PMID:10701778; (TS11, RNA in situ) PMID:13129926; 3 more
- Wnt6: (TS08, RT-PCR) PMID:15880404; (TS21, northern) PMID:2279700; 17 more
- Ppdpf: (TS17, RNA in situ) PMID:26238476; (TS19, RNA in situ) PMID:26238476
- Igfbp4: (TS21, northern) PMID:7529732; (TS19, northern) PMID:7529732; 2 more
- Plag1: (TS17, RNA in situ) PMID:16193498; (TS21, northern) PMID:15606491; 9 more
- Foxa3: (TS26, RNase protection) PMID:8034310; (TS17, RNase protection) PMID:8034310; 8 more
- Meg3: (TS24, RNA in situ) PMID:15226823; (TS15, RT-PCR) PMID:28934383; 21 more
- Tbx18: (TS19, RT-PCR) PMID:19369973; (TS21, RNA in situ) PMID:23088431; 1 more
- H4c14: (TS09, RT-PCR) PMID:21605641; (TS08, RT-PCR) PMID:21605641; 3 more
- Mrpl14: (TS11, RT-PCR) PMID:32987154; (TS13, RT-PCR) PMID:32987154
- Atp1a1: (TS15, RNA in situ) PMID:8203495; (TS17, RNA in situ) PMID:8203495
- Meis2: (TS10, northern) PMID:8950991; (TS19, RNA in situ) PMID:26238476; 9 more
- Tipin: (TS18, northern) PMID:12875843; (TS23, northern) PMID:12875843; 3 more
- Dnajc8: (TS24, RNA in situ) PMID:15226823
- Angpt2: (TS14, RT-PCR) PMID:12221099; (TS14, RT-PCR) PMID:10700190; 4 more
- Crybg1: (TS23, northern) PMID:9716656; (TS25, northern) PMID:9716656; 5 more
- Mepe: (TS22, northern) PMID:12421822; (TS22, RT-PCR) PMID:12421822
- Hnrnpl: (TS13, RT-PCR) PMID:37148985; (TS09, RT-PCR) PMID:37148985; 3 more
- Kif11: (TS14, knock-in reporter) PMID:18474226
- Hrc: (TS24, RT-PCR) PMID:15777620; (TS26, RT-PCR) PMID:15777620; 2 more
- Bag3: (TS17, western) PMID:10597216
- Cubn: (TS11, RT-PCR) PMID:9811942
- Rsph1: (TS15, RT-PCR) PMID:12466854; (TS13, RT-PCR) PMID:12466854; 1 more
- Ccdc134: (TS22, RT-PCR) PMID:29115376; (TS20, immunohistochemistry) PMID:29115376; 7 more
- Zfand5: (TS24, RNA in situ) PMID:15226823
- Sfmbt2: (TS11, RT-PCR) PMID:9811942; (TS11, RT-PCR) PMID:17302988
- Wdfy1: (TS11, RNA in situ) PMID:18973680; (TS13, RNA in situ) PMID:18973680
- Bzw2: (TS20, knock-in reporter) PMID:24194600
- Csf1: (TS23, RT-PCR) PMID:20504948; (TS14, RT-PCR) PMID:8896402; 5 more
- Gnpat: (TS15, northern) PMID:11171065; (TS23, RNA in situ) PMID:21267068
- Zfp334: (TS20, knock-in reporter) PMID:24194600
- Cisd1: (TS25, RT-PCR) PMID:17376863; (TS18, RT-PCR) PMID:17376863; 2 more
- Eid1: (TS13, RNA in situ) PMID:18973680; (TS11, RNA in situ) PMID:18973680
- Pdlim2 (PDZ and LIM domain 2): (TS11, RNA in situ) PMID:18973680; (TS13, RNA in situ) PMID:18973680
- Mir187: (TS17, RNA in situ) PMID:16369549
- Ndst2 (N-deacetylase/N-sulfotransferase (heparan glucosaminyl) 2): (TS23, RT-PCR) PMID:11087757; (TS10, RT-PCR) PMID:11087757; 3 more
- Celf4 (CUGBP, Elav-like family member 4): (TS20, RT-PCR) PMID:12438720; (TS15, RNA in situ) PMID:27512039; 6 more
- Cc2d2a: (TS15, RT-PCR) PMID:27340223
- Cybb: (TS19, RT-PCR) PMID:10447107; (TS23, RT-PCR); 3 more
- Hsp90b1: (TS17, northern) PMID:16847323; (TS17, western) PMID:16847323; 2 more
- Clgn: (TS23, RT-PCR)
- Spag17: (TS20, knock-in reporter) PMID:24194600
- Ccn1: (TS11, RT-PCR) PMID:20637190
- D030025E07Rik: (TS17, RT-PCR) PMID:26411685
- Irs3: (TS10, northern) PMID:9348224; (TS25, northern) PMID:9348224; 2 more
- Spc25: (TS24, RNA in situ) PMID:15226823
- Mcm3ap: (TS26, RT-PCR) PMID:12466854; (TS15, RT-PCR) PMID:12466854; 3 more
- Lmo4: (TS24, western) PMID:14966286; (TS20, northern) PMID:9736723; 1 more
- 5033406O09Rik (RIKEN cDNA 5033406O09 gene): (TS10, RNA in situ) PMID:31784461; (TS13, RNA in situ) PMID:31784461
- G3bp1: (TS24, RNA in situ) PMID:15226823; (TS11, RNA in situ) PMID:18973680; 4 more
- Arl14: (TS13, RNA in situ) PMID:22008794
- Ehmt2: (TS07, RT-PCR) PMID:26576615; (TS11, RT-PCR) PMID:26576615; 3 more
- Adra1a: (TS20, knock-in reporter) PMID:12093905
- Septin5: (TS20, knock-in reporter) PMID:24194600; (TS16, RT-PCR) PMID:14614146; 5 more
- Mir196a-2: (TS23, northern) PMID:15105502; (TS25, northern) PMID:15105502; 4 more
- Taf1 (TATA-box binding protein associated factor 1): (TS15, RT-PCR) PMID:27026076
- Bad: (TS15, RT-PCR) PMID:11290297; (TS15, western) PMID:11290297; 1 more
- Zfp219: (TS24, RNA in situ) PMID:15226823
- Mmp28: (TS16, immunohistochemistry) PMID:17823957; (TS20, immunohistochemistry) PMID:17823957
- Nhlrc2: (TS09, knock-in reporter) PMID:35258166; (TS11, knock-in reporter) PMID:35258166
- St14: (TS14, RT-PCR) PMID:20152175
- Fgfrl1: (TS25, northern) PMID:11566361; (TS20, RT-PCR) PMID:19383940; 3 more
- Cyba (cytochrome b-245, alpha polypeptide): (TS08, RT-PCR) PMID:10447107; (TS12, RT-PCR) PMID:10447107; 2 more
- Slc25a23: (TS23, RNA in situ) PMID:21267068
- Palb2: (TS13, RT-PCR) PMID:20484223; (TS20, knock-in reporter) PMID:24194600; 1 more
- Mirc26: (TS19, knock-in reporter) PMID:22570807
- Cbs: (TS15, RT-PCR) PMID:12466854; (TS15, RNA in situ) PMID:12588964; 1 more
- Wnt5a: (TS21, northern) PMID:2279700; (TS23, RT-PCR); 29 more
- Pcsk6: (TS19, northern) PMID:9291583; (TS09, RNA in situ) PMID:9291583; 2 more
- Itpkc: (TS06, knock-in reporter) PMID:26142281
- Nfia: (TS20, RNA in situ) PMID:9056636; (TS22, RNA in situ) PMID:9056636
- Gas5: (TS20, RT-PCR) PMID:16166649; (TS21, RT-PCR) PMID:16166649; 4 more
- Mybpc3: (TS13, RT-PCR) PMID:18061570; (TS12, RT-PCR) PMID:18061570; 5 more
- Ntn1: (TS15, RNA in situ) PMID:10381568; (TS13, RNA in situ) PMID:8565836
- Hnrnpd: (TS24, RT-PCR) PMID:17000771; (TS15, RT-PCR) PMID:17000771; 3 more
- Ptprm: (TS13, RNA in situ) PMID:9510027; (TS15, RNA in situ) PMID:9510027; 2 more
- Prtg: (TS13, RNA in situ) PMID:17683524; (TS12, RNA in situ) PMID:16881056; 1 more
- Evc2: (TS25, northern) PMID:12136126; (TS10, northern) PMID:12136126; 3 more
- Gscdt: (TS08, RT-PCR) PMID:27705785; (TS13, RT-PCR) PMID:27705785; 2 more
- Armc3: (TS15, RT-PCR) PMID:23437000
- Emx2: (TS25, northern) PMID:1352754; (TS13, RT-PCR) PMID:12015293; 1 more
- Tmem258: (TS18, RT-PCR) PMID:15967598; (TS25, RT-PCR) PMID:15967598; 2 more
- Mcm7: (TS23, RT-PCR); (TS15, RT-PCR) PMID:18425126
- Zfp1: (TS22, northern) PMID:2574853; (TS12, northern) PMID:2574853; 3 more
- Zc3h8: (TS10, northern) PMID:11318609; (TS18, northern) PMID:11318609; 3 more
- Lrch1: (TS13, RNA in situ) PMID:18973680; (TS20, knock-in reporter) PMID:24194600; 1 more
- Ercc6l: (TS20, immunohistochemistry) PMID:30232008; (TS19, immunohistochemistry) PMID:30232008; 1 more
- Cxcl15: (TS25, northern) PMID:10714680
- Slit2: (TS13, RNA in situ) PMID:20941780; (TS24, RNA in situ) PMID:15226823
- Kdm7a: (TS17, RT-PCR) PMID:33257809; (TS15, RT-PCR) PMID:33257809
- Gga1: (TS14, western) PMID:22291915
- Cdca8: (TS24, RNA in situ) PMID:15226823; (TS14, RNA in situ) PMID:18311593
- Clca3a1: (TS26, RT-PCR) PMID:11483609; (TS13, RT-PCR) PMID:11483609; 1 more
- Jun: (TS19, northern) PMID:16217033; (TS26, RT-PCR) PMID:16861703; 4 more
- Chst2: (TS25, RT-PCR) PMID:10435581; (TS18, RT-PCR) PMID:10435581
- Gpnmb: (TS20, knock-in reporter) PMID:24194600
- Mir495 (microRNA 495): (TS19, northern) PMID:16582102; (TS15, northern) PMID:16582102; 1 more
- Msn: (TS24, RNA in situ) PMID:23229862; (TS20, knock-in reporter) PMID:24194600
- Lefty2: (TS09, RT-PCR) PMID:24186978; (TS11, RT-PCR) PMID:24186978; 9 more
- Nr1d2 (nuclear receptor subfamily 1, group D, member 2): (TS24, northern) PMID:7838156; (TS25, RNA in situ) PMID:9620453; 1 more
- Lmo2: (TS21, northern) PMID:2034676; (TS25, northern) PMID:2034676; 15 more
- Tlr6: (TS15, RT-PCR) PMID:21057502
- Wdr5: (TS15, western) PMID:19103755
- Ppp2r3a: (TS25, northern) PMID:18715506; (TS10, northern) PMID:18715506; 2 more
- Bin1: (TS17, northern) PMID:8782822; (TS20, northern) PMID:8782822; 3 more
- Imp4: (TS11, RT-PCR) PMID:9811942
- Nid2: (TS11, immunohistochemistry) PMID:15895400; (TS23, northern) PMID:12243745; 17 more
- Mosmo: (TS19, RNA in situ) PMID:34486668
- Rida: (TS23, RT-PCR)
- Lamc2: (TS16, RT-PCR) PMID:23472759; (TS23, RT-PCR) PMID:10805082; 3 more
- Sgk1: (TS13, RNA in situ) PMID:11335130
- Tldc2: (TS22, RNA in situ) PMID:26668325
- Pdgfrb: (TS20, western) PMID:8011581; (TS20, western) PMID:1324805; 13 more
- Akap1: (TS10, northern) PMID:9065479; (TS18, northern) PMID:9065479; 2 more
- Mirc5: (TS09, RT-PCR) PMID:21844366; (TS11, knock-in reporter) PMID:28935707; 1 more
- Nrip1: (TS20, northern) PMID:9774688; (TS15, RNA in situ) PMID:12466855
- Eya3: (TS18, northern) PMID:9049631; (TS15, RT-PCR) PMID:19102749; 8 more
- L3mbtl2: (TS25, northern) PMID:14597177; (TS18, northern) PMID:14597177; 2 more
- Slc25a10: (TS23, RNA in situ) PMID:21267068
- Slpi: (TS11, RT-PCR) PMID:21858045
- Ccl6: (TS24, RNA in situ) PMID:15226823
- Tmsb15b1: (TS24, RT-PCR) PMID:19233202; (TS20, RT-PCR) PMID:19233202; 9 more
- Kras: (TS22, western) PMID:10085069; (TS20, RT-PCR) PMID:9362444; 3 more
- Hoxd13: (TS15, RT-PCR) PMID:33257809; (TS20, RNA in situ) PMID:9603738; 12 more
- Ngrn: (TS18, northern) PMID:11118320; (TS10, northern) PMID:11118320; 2 more
- Anpep: (TS25, northern) PMID:17360568; (TS13, northern) PMID:17360568; 13 more
- Smc6: (TS24, RNA in situ) PMID:15226823
- Csnk1d: (TS17, RNA in situ) PMID:12533789
- Dgat1: (TS21, RT-PCR) PMID:14668353; (TS22, RT-PCR) PMID:23988655; 3 more
- Morf4l1: (TS20, northern) PMID:15923606; (TS22, northern) PMID:15923606; 4 more
- Zfp62: (TS18, northern) PMID:8808410; (TS15, RNA in situ) PMID:8808410; 1 more
- Sprr1a: (TS21, RT-PCR) PMID:30802441
- Gpr161: (TS15, RT-PCR) PMID:30256984; (TS15, RT-PCR) PMID:23332756; 8 more
- Htra1: (TS12, northern) PMID:15557215; (TS24, northern) PMID:15557215; 4 more
- Spint1: (TS15, RT-PCR) PMID:17174946; (TS12, RNA in situ) PMID:17328885; 2 more
- Fam89b: (TS17, RNA in situ) PMID:12533789
- Nbl1: (TS13, RNA in situ) PMID:10208746; (TS13, RNA in situ) PMID:9831647; 1 more
- Hint1: (TS21, RNA in situ) PMID:12748294; (TS23, RNA in situ) PMID:12748294; 3 more
- Pold1: (TS20, western) PMID:19145245
- Igsf11 (immunoglobulin superfamily, member 11): (TS23, RNA in situ) PMID:21267068; (TS20, knock-in reporter) PMID:24194600
- Adcy4: (TS23, RT-PCR)
- Tpcn2: (TS22, northern) PMID:19557428
- Llgl1: (TS23, northern) PMID:8103190; (TS18, northern) PMID:8103190; 2 more
- Fabp3: (TS23, RT-PCR)
- Dmrt1: (TS15, RT-PCR) PMID:17141192; (TS17, RT-PCR) PMID:17141192; 2 more
- Slain1: (TS09, RNA in situ) PMID:16546155; (TS17, western) PMID:23077057; 1 more
- Ddit4: (TS17, RT-PCR) PMID:17170753
- Adora1: (TS11, RT-PCR) PMID:24677751; (TS09, RT-PCR) PMID:24677751; 3 more
- Hpx: (TS26, northern) PMID:8579576
- Prcc: (TS20, RNA in situ) PMID:11435707
- Slco2a1: (TS23, RNA in situ) PMID:21267068
- Fgb: (TS12, RT-PCR) PMID:21305474
- Desi2: (TS26, immunohistochemistry) PMID:23567336
- Fos: (TS25, western) PMID:22308434; (TS13, RT-PCR) PMID:9799237; 5 more
- D11Bhm188: (TS25, RT-PCR) PMID:8036002
- Ctbp1: (TS15, northern) PMID:10567582; (TS17, western) PMID:12101226; 4 more
- Rnf187: (TS24, RNA in situ) PMID:15226823
- Dmp1: (TS24, RNA in situ) PMID:12369786; (TS22, RNA in situ) PMID:12369786
- Bid: (TS26, northern) PMID:9721221; (TS20, western) PMID:16227588; 2 more
- Tmem106c: (TS24, RNA in situ) PMID:15226823
- Slc38a1: (TS15, RT-PCR) PMID:31570606; (TS11, RT-PCR) PMID:31570606; 1 more
- Cst9: (TS17, RT-PCR) PMID:10707901; (TS19, RT-PCR) PMID:10707901; 2 more
- Tgfbi (transforming growth factor, beta induced): (TS21, northern) PMID:15907457
- Tmub2: (TS24, RNA in situ) PMID:15226823
- Il11ra2: (TS20, RT-PCR) PMID:8973540; (TS23, RT-PCR) PMID:8973540; 4 more
- Osbp2: (TS10, RT-PCR) PMID:12215260; (TS20, RT-PCR) PMID:12215260
- Slc15a4: (TS23, RNA in situ) PMID:21267068
- Angptl4: (TS09, RT-PCR) PMID:15112104; (TS21, RNA in situ) PMID:10866690; 1 more
- Stip1: (TS16, immunohistochemistry) PMID:19760599; (TS12, immunohistochemistry) PMID:19760599
- Rhd: (TS25, northern) PMID:10495887; (TS10, northern) PMID:10495887; 2 more
- Ppp1r15a: (TS24, northern) PMID:12824288; (TS21, northern) PMID:12824288; 8 more
- Slc7a6: (TS23, RNA in situ) PMID:21267068
- Hoxa2 (homeobox A2): (TS17, RT-PCR) PMID:28609438; (TS17, RT-PCR) PMID:33257809; 25 more
- Jam3: (TS20, knock-in reporter) PMID:24194600; (TS20, RT-PCR) PMID:16914739; 3 more
- Nrk: (TS23, northern) PMID:10801798; (TS23, northern) PMID:10559491; 4 more
- D11Pas48: (TS22, RT-PCR) PMID:12383505; (TS17, RT-PCR) PMID:12383505
- Clk1: (TS12, RT-PCR) PMID:33230114; (TS14, RT-PCR) PMID:33230114
- Cntf: (TS10, RT-PCR) PMID:15051883; (TS18, RT-PCR) PMID:15051883; 2 more
- Pf4: (TS20, RNA in situ) PMID:11369593; (TS18, RT-PCR) PMID:16757682
- Osbpl11: (TS10, RT-PCR) PMID:12215260; (TS20, RT-PCR) PMID:12215260
- Ankmy2: (TS19, western) PMID:25077969
- Irak1bp1: (TS10, northern) PMID:11096118; (TS25, northern) PMID:11096118; 2 more
- Mylip: (TS20, knock-in reporter) PMID:24194600
- Fgf6: (TS22, RT-PCR) PMID:9303352; (TS25, RT-PCR) PMID:9284044
- Ahnak (AHNAK nucleoprotein): (TS13, immunohistochemistry) PMID:14516657
- Barx2: (TS23, RNase protection) PMID:11278942; (TS18, northern) PMID:9122247; 3 more
- Zic1: (TS14, RNA in situ) PMID:15261827; (TS17, RNA in situ) PMID:30297839; 4 more
- Nme1: (TS23, northern) PMID:9881672; (TS18, northern) PMID:9881672; 2 more
- Mthfd2l (methylenetetrahydrofolate dehydrogenase (NADP+ dependent) 2-like): (TS25, RT-PCR) PMID:24733394; (TS20, RT-PCR) PMID:24733394; 6 more
- Uri1: (TS18, northern) PMID:9878255; (TS26, northern) PMID:9878255; 6 more
- Man1c1: (TS19, northern) PMID:17121831; (TS24, northern) PMID:17121831; 15 more
- Nr1d1: (TS16, RT-PCR) PMID:20352049; (TS22, RT-PCR) PMID:20352049; 4 more
- Cidec: (TS23, RT-PCR)
- Oaz1: (TS15, RT-PCR) PMID:18583422; (TS11, RT-PCR) PMID:18583422; 2 more
- Tfrc: (TS17, RT-PCR) PMID:19538749; (TS15, western) PMID:16787915; 3 more
- Lrfn1: (TS23, northern) PMID:16828986; (TS24, northern) PMID:16828986; 7 more
- Hsd3b6: (TS13, RT-PCR) PMID:18583422; (TS17, RT-PCR) PMID:9075693; 4 more
- Mir31: (TS16, RT-PCR) PMID:17597072
- Il2rg: (TS20, RT-PCR) PMID:8626013; (TS13, RT-PCR) PMID:8626013; 2 more
- Cryab: (TS12, RT-PCR) PMID:21305474
- Hoxb2: (TS21, northern) PMID:1972280; (TS17, RT-PCR) PMID:33257809; 3 more
- Dcaf7: (TS23, RNA in situ) PMID:21267068
- Sgpp1: (TS19, RT-PCR) PMID:16434032; (TS11, RT-PCR) PMID:16434032; 4 more
- Asf1b (anti-silencing function 1B histone chaperone): (TS24, RNA in situ) PMID:15226823
- Arl13b: (TS17, western) PMID:32129762
- Igkc: (TS23, RT-PCR)
- Inhba: (TS20, RT-PCR) PMID:18945958; (TS17, RT-PCR) PMID:17071781; 14 more
- Bmp15: (TS25, RT-PCR) PMID:15342483
- Enah: (TS25, RT-PCR) PMID:12672821; (TS14, western) PMID:8861907; 1 more
- Fbl: (TS24, RNA in situ) PMID:15226823
- Nron: (TS22, northern) PMID:16141075
- Bltp2: (TS13, RNA in situ) PMID:42093611; (TS13, RNA in situ); 3 more
- Vgll2: (TS22, northern) PMID:14516696; (TS20, northern) PMID:14516696; 1 more
- Hic1: (TS22, RT-PCR) PMID:21309068; (TS17, RT-PCR) PMID:21309068; 1 more
- Krt18 (keratin 18): (TS13, northern) PMID:8565852
- Dscam: (TS13, RT-PCR) PMID:12466854; (TS23, northern) PMID:11237714; 4 more
- Daxx: (TS16, RT-PCR) PMID:15112104; (TS09, RT-PCR) PMID:15112104
- Ackr1: (TS19, RT-PCR) PMID:11444905; (TS17, northern) PMID:10520743; 8 more
- Pdlim3 (PDZ and LIM domain 3): (TS19, RNA in situ) PMID:26238476
- Sema3d: (TS15, RT-PCR) PMID:24728844
- Ift88 (intraflagellar transport 88): (TS13, knock-in reporter) PMID:10804177; (TS13, northern) PMID:8608416; 5 more
- Eef1a1: (TS23, RT-PCR)
- Gsdme: (TS17, northern) PMID:8649829; (TS19, northern) PMID:8649829; 3 more
- Lhx1: (TS17, RNase protection) PMID:7904966; (TS15, RT-PCR) PMID:10862151; 30 more
- Timp2 (tissue inhibitor of metalloproteinase 2): (TS20, northern) PMID:8743942; (TS18, northern) PMID:8743942; 7 more
- Ltbp1: (TS25, northern) PMID:12711389; (TS18, northern) PMID:12711389; 4 more
- Tet1: (TS11, RNA in situ) PMID:28504700; (TS17, knock-in reporter) PMID:28504700; 13 more
- Adam23: (TS13, RT-PCR) PMID:24589776; (TS25, RT-PCR) PMID:24589776
- Suclg2: (TS11, RT-PCR) PMID:9811942
- Elmod1: (TS23, northern) PMID:22558334; (TS25, northern) PMID:22558334; 1 more
- Pafah1b2: (TS23, RT-PCR)
- Clic6: (TS15, RT-PCR) PMID:12466854
- Chd4: (TS15, immunohistochemistry) PMID:27185875; (TS15, western) PMID:27185875; 3 more
- Zfp623: (TS24, RNA in situ) PMID:15226823
- Efemp2: (TS23, northern) PMID:10380882; (TS13, RNA in situ) PMID:18973680; 4 more
- Scarb2: (TS23, RNA in situ) PMID:21267068
- Trabd2b: (TS13, RNA in situ) PMID:25354456; (TS10, RNA in situ) PMID:25354456; 1 more
- Galnt5: (TS24, RNA in situ) PMID:11159923; (TS22, RNA in situ) PMID:11159923; 1 more
- Ube2g2: (TS15, RNA in situ) PMID:12466855
- Pou4f1: (TS15, RNase protection) PMID:7904822
- Tub: (TS18, northern) PMID:9700199; (TS25, northern) PMID:9700199; 1 more
- Arhgef10: (TS20, knock-in reporter) PMID:24194600
- P2ry1 (purinergic receptor P2Y, G-protein coupled 1): (TS23, RT-PCR)
- Pcdhb22: (TS13, RNA in situ) PMID:22008794; (TS25, RT-PCR) PMID:22415368
- Slc39a6: (TS23, RNA in situ) PMID:21267068
- Wnt1 (WNT family member 1): (TS13, RT-PCR) PMID:15880404; (TS19, RNA in situ) PMID:18364260; 16 more
- Ncf1: (TS11, RT-PCR) PMID:10447107; (TS12, RT-PCR) PMID:10447107; 3 more
- Bcl11b: (TS19, RT-PCR) PMID:10744719; (TS17, RNA in situ) PMID:15465497; 3 more
- Mpp4: (TS24, RNA in situ) PMID:15226823
- Fhl2: (TS17, RT-PCR) PMID:12522123; (TS19, knock-in reporter) PMID:20013826
- Defa-rs2: (TS11, RNA in situ) PMID:22008794
- Pdlim1: (TS25, RT-PCR) PMID:11596114; (TS11, RNA in situ) PMID:11596114; 5 more
- Adamts2: (TS11, RT-PCR) PMID:20637190
- Sart1: (TS20, knock-in reporter) PMID:24194600
- Ccp110: (TS06, immunohistochemistry) PMID:22851319
- Ydjc: (TS20, knock-in reporter) PMID:24194600
- Clu: (TS17, RT-PCR) PMID:20376577
- Sgpl1: (TS23, immunohistochemistry) PMID:23041657; (TS20, immunohistochemistry) PMID:23041657; 1 more
- Slc25a11: (TS23, RNA in situ) PMID:21267068
- Cdk2: (TS17, RT-PCR) PMID:41666193; (TS21, western) PMID:16678773; 7 more
- Lbr: (TS15, northern) PMID:18621876; (TS11, northern) PMID:18621876; 14 more
- Sox10: (TS21, knock-in reporter) PMID:18773071; (TS25, northern) PMID:10077527; 14 more
- Mmp3: (TS25, RT-PCR) PMID:14720510; (TS17, RNA in situ) PMID:14720510; 2 more
- Sostdc1 (sclerostin domain containing 1): (TS22, knock-in reporter) PMID:23994639; (TS21, knock-in reporter) PMID:23994639; 8 more
- Drosha: (TS23, RT-PCR) PMID:18381897; (TS21, RT-PCR) PMID:12191433; 3 more
- Neurod2: (TS18, northern) PMID:8816493; (TS20, northern) PMID:8816493
- Nacc1 (nucleus accumbens associated 1, BEN and BTB (POZ) domain containing): (TS21, RT-PCR) PMID:14720510; (TS25, RT-PCR) PMID:14720510; 1 more
- Birc5: (TS23, northern) PMID:9990045; (TS12, RT-PCR) PMID:19004856; 1 more
- Armh4: (TS11, RNA in situ) PMID:18246200
- Ifit1: (TS15, RT-PCR) PMID:39094818; (TS19, RT-PCR) PMID:25456137
- Pnmt: (TS20, knock-in reporter) PMID:24194600; (TS11, RT-PCR) PMID:24677751; 1 more
- Galnt1: (TS20, RNA in situ) PMID:11159923; (TS22, RNA in situ) PMID:11159923; 4 more
- Zfp28: (TS16, northern) PMID:3143103; (TS18, northern) PMID:3143103; 6 more
- Sparc (secreted acidic cysteine rich glycoprotein): (TS11, RNA in situ) PMID:18973680; (TS19, northern) PMID:3384223; 4 more
- Pnck: (TS26, northern) PMID:10673339; (TS09, northern) PMID:10673339; 1 more
- Tmem223: (TS13, RNA in situ) PMID:18973680; (TS11, RNA in situ) PMID:18973680
- Hes3: (TS14, northern) PMID:9102301; (TS15, RT-PCR) PMID:18003640
- Col9a1: (TS25, northern) PMID:8197187
- Tcf15: (TS15, RT-PCR) PMID:23395635; (TS15, RT-PCR) PMID:23369715; 7 more
- Trp53bp2: (TS13, RT-PCR) PMID:9021147; (TS15, RT-PCR) PMID:9021147; 1 more
- Myb: (TS21, northern) PMID:8570177; (TS24, northern) PMID:8570177; 7 more
- Pitpnm1: (TS25, northern) PMID:9245688; (TS10, northern) PMID:9245688; 2 more
- Mir141: (TS17, RNA in situ) PMID:16369549
- Dynlt1b: (TS15, RT-PCR) PMID:11350121
- Skp2: (TS24, RNA in situ) PMID:15226823
- Tada1: (TS20, knock-in reporter) PMID:24194600
- Arcn1: (TS13, RNA in situ) PMID:18973680; (TS11, RNA in situ) PMID:18973680
- Gp9: (TS18, RT-PCR) PMID:16757682
- Trdmt1: (TS17, northern) PMID:9425235; (TS13, RNase protection) PMID:9425235
- Inhbe: (TS25, RT-PCR) PMID:15342483
- Smarca1: (TS17, RT-PCR) PMID:18425126; (TS15, northern) PMID:11359880; 3 more
- Gzf1: (TS10, northern) PMID:14522971; (TS25, northern) PMID:14522971; 2 more
- Serpinb5: (TS23, RT-PCR)
- Cep164 (centrosomal protein 164): (TS13, RNA in situ) PMID:18973680; (TS11, RNA in situ) PMID:18973680
- Tnni1: (TS22, RT-PCR) PMID:16124007; (TS23, RT-PCR) PMID:16124007; 3 more
- Tns1: (TS25, northern) PMID:9087448; (TS23, northern) PMID:9087448; 2 more
- Csnk2a1: (TS11, RNA in situ) PMID:18973680; (TS17, immunohistochemistry) PMID:8184654; 10 more
- Rn5s: (TS17, RNA in situ) PMID:18809582
- Rasgrp1: (TS25, RT-PCR) PMID:18172297; (TS21, RT-PCR) PMID:18172297
- Lbx2 (ladybird homeobox 2): (TS19, RT-PCR) PMID:10473138; (TS19, RT-PCR) PMID:17492753
- Mir503 (microRNA 503): (TS17, northern) PMID:16582102; (TS19, northern) PMID:16582102; 1 more
- Rab3ip: (TS20, knock-in reporter) PMID:24194600; (TS16, northern) PMID:7655516; 2 more
- Mbl2: (TS12, RT-PCR) PMID:21305474
- Glmn: (TS24, RT-PCR) PMID:15053987; (TS16, RT-PCR) PMID:15053987; 2 more
- Il1rl1: (TS20, northern) PMID:7883081; (TS22, northern) PMID:7883081; 17 more
- Akt1 (Akt serine/threonine kinase 1): (TS13, western) PMID:17043309; (TS17, western) PMID:25790465; 8 more
- Ccr4: (TS23, RT-PCR); (TS13, RNase protection) PMID:10479460
- Gpc6: (TS23, northern) PMID:10480909; (TS25, northern) PMID:10480909; 3 more
- Pdc: (TS16, RT-PCR) PMID:14648843
- Peli2: (TS25, northern) PMID:12370331; (TS18, northern) PMID:12370331; 4 more
- Unc45b: (TS22, RT-PCR) PMID:12383505; (TS17, RT-PCR) PMID:12383505
- Prss8: (TS14, RT-PCR) PMID:20152175
- Mir500: (TS19, northern) PMID:16582102; (TS17, northern) PMID:16582102; 1 more
- Limk2 (LIM domain kinase 2): (TS20, northern) PMID:9425257; (TS16, northern) PMID:9425257; 5 more
- Dlx5: (TS15, RNase protection) PMID:9763476; (TS10, RT-PCR) PMID:18061570; 22 more
- Mrpl45: (TS13, RT-PCR) PMID:32987154; (TS11, RT-PCR) PMID:32987154
- Acvr2a: (TS09, northern) PMID:7748787; (TS09, RNA in situ) PMID:7748787; 11 more
- Rin3: (TS20, knock-in reporter) PMID:24194600
- Mrps6: (TS15, RNA in situ) PMID:12466855; (TS13, RT-PCR) PMID:12466854; 5 more
- Dmrt3: (TS17, RT-PCR) PMID:12609607; (TS17, RNA in situ) PMID:14516663; 1 more
- Hba: (TS10, northern) PMID:8838797; (TS25, northern) PMID:8838797; 2 more
- Ptpn3: (TS18, northern) PMID:9990064; (TS10, northern) PMID:9990064
- 4921524J17Rik: (TS19, RNA in situ) PMID:26238476
- Rogdi: (TS23, RT-PCR) PMID:11740862; (TS25, RT-PCR) PMID:11740862; 2 more
- Evi2a: (TS10, RT-PCR) PMID:16138909; (TS13, RT-PCR) PMID:16138909
- Cep20: (TS15, western) PMID:33686659; (TS19, knock-in reporter) PMID:33686659; 16 more
- Tektip1: (TS24, RNA in situ) PMID:15226823
- Cttn: (TS17, western) PMID:12101226; (TS17, knock-in reporter) PMID:20004659
- Stab2: (TS21, northern) PMID:15907457
- Cd247: (TS23, RT-PCR)
- Plet1: (TS13, RNA in situ) PMID:17576135; (TS12, RNA in situ) PMID:17576135; 3 more
- C1qb: (TS20, knock-in reporter) PMID:24194600
- Neurod4: (TS17, RT-PCR) PMID:19362612; (TS15, RT-PCR) PMID:18003640; 1 more
- Gadd45gip1: (TS26, RNA in situ) PMID:19801644; (TS11, RNA in situ) PMID:18200042
- Huwe1: (TS10, RNA in situ) PMID:23362347; (TS21, immunohistochemistry) PMID:22187431; 2 more
- Prkn: (TS21, western) PMID:11675120; (TS22, western) PMID:11675120; 1 more
- Gcsh: (TS19, western) PMID:35727412
- Slbp (stem-loop binding protein): (TS20, knock-in reporter) PMID:24194600
- Crkl: (TS22, western) PMID:7478571; (TS22, RT-PCR) PMID:14614146; 4 more
- Gdf2: (TS25, RT-PCR) PMID:15342483
- Dok6: (TS15, RT-PCR) PMID:17551791
- Ltf: (TS23, RT-PCR) PMID:15222482; (TS10, RT-PCR) PMID:15222482; 2 more
- Nbn: (TS15, RNA in situ) PMID:10915761
- Mycl: (TS15, RNase protection) PMID:11742404
- Magee2 (MAGE family member E2): (TS10, RT-PCR)
- Neat1: (TS17, northern) PMID:17270048
- Igll1: (TS18, northern) PMID:9196061; (TS25, northern) PMID:9196061; 2 more
- Pkd1l1: (TS11, immunohistochemistry) PMID:37413993; (TS11, RNA in situ) PMID:37413993
- Fgfr2: (TS19, RT-PCR) PMID:20833365; (TS10, RT-PCR) PMID:8393815; 15 more
- Rnaseh2b: (TS13, immunohistochemistry) PMID:22579044; (TS21, immunohistochemistry) PMID:22579044; 1 more
- Inka1: (TS20, knock-in reporter) PMID:20175189
- Hoxa1: (TS20, nuclease S1) PMID:2891503; (TS14, northern) PMID:2891503; 27 more
- Vsir: (TS10, northern) PMID:21768399; (TS25, northern) PMID:21768399; 2 more
- Lonp1: (TS18, northern) PMID:12657466; (TS10, northern) PMID:12657466; 2 more
- Synpo: (TS14, RNA in situ) PMID:22008794
- Sbno1 (strawberry notch 1): (TS15, RNA in situ) PMID:20178780; (TS19, RT-PCR) PMID:17045962; 4 more
- Egr2: (TS17, RNA in situ) PMID:9056778; (TS17, RT-PCR) PMID:12015293; 3 more
- Zfr: (TS09, immunohistochemistry) PMID:11283266; (TS08, immunohistochemistry) PMID:11283266; 1 more
- Nudt18: (TS24, RNA in situ) PMID:15226823; (TS13, RNA in situ) PMID:22008794
- Irak1: (TS23, northern) PMID:8663605; (TS25, northern) PMID:8663605; 1 more
- Abhd1: (TS25, RT-PCR) PMID:11922611; (TS10, RT-PCR) PMID:11922611; 2 more
- Cotl1: (TS23, RNA in situ) PMID:21267068; (TS13, RNA in situ) PMID:22008794
- Grsf1: (TS11, RT-PCR) PMID:9811942; (TS11, RT-PCR) PMID:18593884; 10 more
- Aco1: (TS18, RT-PCR) PMID:23135277; (TS15, RT-PCR) PMID:16787915; 3 more
- Rev3l: (TS20, knock-in reporter) PMID:24194600; (TS15, northern) PMID:11260255; 7 more
- Ago4: (TS19, RNA in situ) PMID:16036130
- Hoxa11os (homeobox A11, opposite strand): (TS20, northern) PMID:7789268; (TS22, northern) PMID:7789268; 2 more
- Sox4: (TS23, RT-PCR); (TS20, northern) PMID:18403418; 1 more
- Eif4g2: (TS23, northern) PMID:9027506; (TS25, northern) PMID:9027506; 2 more
- Zcchc7: (TS11, RT-PCR) PMID:9811942
- Tfe3: (TS18, RT-PCR) PMID:12652657
- Mtss1: (TS23, northern) PMID:12482861; (TS17, RNA in situ) PMID:12482861; 6 more
- Etv1: (TS17, northern) PMID:1340465
- Nudt21: (TS23, RNA in situ) PMID:21267068
- Lrp2: (TS15, RT-PCR) PMID:23430977; (TS22, RT-PCR) PMID:23430977; 2 more
- Mrpl36: (TS11, RT-PCR) PMID:32987154; (TS13, RT-PCR) PMID:32987154
- Slc66a1: (TS17, RNA in situ) PMID:26238476
- Slc39a7: (TS23, RNA in situ) PMID:21267068; (TS09, RT-PCR) PMID:15112104; 1 more
- Grcc10: (TS20, knock-in reporter) PMID:24194600; (TS19, RNA in situ) PMID:26238476
- Tgfb2 (transforming growth factor, beta 2): (TS17, northern) PMID:2375595; (TS17, northern) PMID:2797004; 16 more
- Rpap1: (TS13, RNA in situ) PMID:18973680; (TS11, RNA in situ) PMID:18973680
- Atf7ip: (TS24, RNA in situ) PMID:10777215; (TS17, RT-PCR) PMID:41666193; 1 more
- Rab11a: (TS20, knock-in reporter) PMID:24194600; (TS11, RT-PCR); 2 more
- Orai1: (TS23, RT-PCR) PMID:22053056
- Esd: (TS11, RNA in situ) PMID:18973680; (TS13, RNA in situ) PMID:18973680
- Ppp2r5a: (TS25, northern) PMID:15095873; (TS23, northern) PMID:15095873; 3 more
- Dcpp1: (TS18, RT-PCR) PMID:16239302; (TS23, RT-PCR) PMID:16239302; 3 more
- Itpa: (TS24, western) PMID:30856165
- Gcdh: (TS23, RT-PCR)
- Eomes: (TS14, RT-PCR) PMID:18061570; (TS12, immunohistochemistry) PMID:21763783; 28 more
- Plod2: (TS11, RT-PCR) PMID:16996725; (TS19, RT-PCR) PMID:16996725; 11 more
- Lrig2: (TS24, RNA in situ) PMID:15226823
- Gdf1 (growth differentiation factor 1): (TS11, RNA in situ) PMID:11071769; (TS22, northern) PMID:2034669; 14 more
- Ciroz: (TS20, knock-in reporter) PMID:24194600
- Csnk1a1: (TS16, RNA in situ) PMID:18827223
